# amyotrophic lateral sclerosis type 5

Organism: Xenopus laevis
Source: Alliance of Genome Resources disease annotations
Evidence codes: IEA electronic annotation

An amyotrophic lateral sclerosis that has material basis in mutation in the SPG11 gene on chromosome 15q21.

Associated genes (1):
- spg11.L (SPG11, spatacsin vesicle trafficking associated L homeolog): implicated via orthology, IEA based on SPG11 (Hsa)

Identifier: DOID:0060197
Synonyms: ALS5; amyotrophic lateral sclerosis 5; juvenile amyotrophic lateral sclerosis 5
Parent terms: is a Juvenile Amyotrophic Lateral Sclerosis
